larynx cancer
Rattus norvegicus, Rat Genome Database disease ontology annotations

A respiratory system cancer that is located in the larynx.

Identifier: DOID:2596
Synonyms: laryngeal cancer; laryngeal cancers; larynx cancers; malignant laryngeal neoplasm
Parent terms: is a respiratory system cancer; is a Laryngeal Neoplasms
Child terms with annotated genes: glottis cancer (1); laryngeal carcinoma (33)
Evidence codes: ISO sequence orthology

Genes annotated directly (11):
- Map2k7 (mitogen activated protein kinase kinase 7): ameliorates, ISO PMID:32791689
- Ercc5 (ERCC excision repair 5, endonuclease): susceptibility, ISO PMID:19444904
- Gpx1 (glutathione peroxidase 1): susceptibility, ISO PMID:23516596
- Gstm5 (glutathione S-transferase, mu 5): ISO PMID:10067818
- Gstm1 (glutathione S-transferase mu 1): ISO PMID:19252926
- Cxcr4 (C-X-C motif chemokine receptor 4): exacerbates, ISO PMID:23259294
- Nod2 (nucleotide-binding oligomerization domain containing 2): onset, ISO PMID:20223031
- Cxcl12 (C-X-C motif chemokine ligand 12): exacerbates, ISO PMID:23259294
- Vegfa (vascular endothelial growth factor A): treatment, ISO PMID:20967863
- Gstm3 (glutathione S-transferase mu 3): ISO PMID:10067818
- Ercc6 (ERCC excision repair 6, chromatin remodeling factor): susceptibility, ISO PMID:19444904

Further genes annotated to more specific terms (32):
- Ackr3 (atypical chemokine receptor 3)
- Ada (adenosine deaminase)
- Cat (catalase)
- Cdc73 (cell division cycle 73)
- Cdkn1a (cyclin-dependent kinase inhibitor 1A)
- Chd4 (chromodomain helicase DNA binding protein 4)
- Cttn (cortactin)
- Egfr (epidermal growth factor receptor)
- Erbb2 (erb-b2 receptor tyrosine kinase 2)
- Erbb3 (erb-b2 receptor tyrosine kinase 3)
- Erbb4 (erb-b2 receptor tyrosine kinase 4)
- Foxl2 (forkhead box L2)
- Kmt2c (lysine methyltransferase 2C)
- Map2k4 (mitogen activated protein kinase kinase 4)
- Mir10a (microRNA 10a)
- Mir136 (microRNA 136)
- Mir21 (microRNA 21)
- Mir31 (microRNA 31)
- Mlh1 (mutL homolog 1)
- Mmp2 (matrix metallopeptidase 2)
- Msh2 (mutS homolog 2)
- Nat2 (N-acetyltransferase 2)
- Plcg1 (phospholipase C, gamma 1)
- Ptger2 (prostaglandin E receptor 2)
- Rela (RELA proto-oncogene, NF-kB subunit)
- Socs1 (suppressor of cytokine signaling 1)
- Traf6 (TNF receptor associated factor 6)
- Tsc2 (TSC complex subunit 2)
- Ubr5 (ubiquitin protein ligase E3 component n-recognin 5)
- Wrap53 (WD repeat containing, antisense to TP53)
- Xdh (xanthine dehydrogenase)
- Xrcc1 (X-ray repair cross complementing 1)
